Relations of Homo sapiens KRT2 in curated interaction databases, through Pathway Commons

KRT2 interacts with AAR2 (BioGRID) [PMID 28515276]; ACE2 (BioGRID) [PMID 36057605]; ADRB2 (BioGRID) [PMID 23798571]; AP2M1 (BioGRID) [PMID 19380743]; AQP7 (IntAct) [PMID 27832861]; ARAF (BioGRID) [PMID 29777862]; ARF5 (BioGRID) [PMID 35844135]; ARFRP1 (BioGRID) [PMID 35844135]; ARHGAP24 (BioGRID) [PMID 36168627]; ARIH2 (BioGRID) [PMID 31253590]; ARL16 (BioGRID) [PMID 35844135]; ARL4D (BioGRID) [PMID 35844135]; ASXL2 (BioGRID) [PMID 36180891]; ASXL3 (BioGRID) [PMID 36180891]; ATXN3 (BioGRID) [PMID 30455355]; BAP1 (BioGRID) [PMID 35446349]; BLTP2 (BioGRID) [PMID 33961781]; BLTP3A (BioGRID) [PMID 33961781]; BRCA2 (BioGRID) [PMID 33961781]; CAND1 (IntAct/BioGRID) [PMID 21145461]; CBL (BioGRID) [PMID 19380743]; CCNF (BioGRID) [PMID 36114006]; CCP110 (BioGRID) [PMID 33961781]; CDK9 (BioGRID) [PMID 26209609]; CEP131 (BioGRID) [PMID 33961781].
KRT2 interacts with CEP164 (BioGRID) [PMID 33961781]; CEP350 (BioGRID) [PMID 33961781]; CEP43 (BioGRID) [PMID 33961781]; CEP97 (BioGRID) [PMID 33961781]; CFTR (IntAct) [PMID 36012204]; CHD3 (BioGRID) [PMID 28977666]; CHD4 (BioGRID) [PMID 28977666]; COPS5 (IntAct/BioGRID) [PMID 21145461]; COPS6 (IntAct/BioGRID) [PMID 21145461]; CRK (BioGRID) [PMID 19380743]; CRY1 (BioGRID) [PMID 25756610]; CTBP1 (IntAct) [PMID 31041561]; CUL1 (IntAct/BioGRID) [PMID 21145461]; CUL2 (IntAct/BioGRID) [PMID 21145461]; CUL3 (IntAct/BioGRID) [PMID 21145461]; CUL4A (IntAct/BioGRID) [PMID 21145461]; CUL4B (IntAct/BioGRID) [PMID 21145461]; CUL5 (IntAct/BioGRID) [PMID 21145461]; CYLD (BioGRID) [PMID 27591049]; DCPS (BioGRID) [PMID 29478914]; DCUN1D1 (IntAct/BioGRID) [PMID 21145461]; DDRGK1 (BioGRID) [PMID 32807901]; DDX24 (BioGRID) [PMID 35864588]; DDX39B (BioGRID) [PMID 35973989]; DDX3X (BioGRID) [PMID 34445801].
KRT2 interacts with DIRAS2 (BioGRID) [PMID 35173535]; DPP4 (BioGRID) [PMID 34709727]; EED (BioGRID) [PMID 24457600]; EEF1D (BioGRID) [PMID 33029523]; EFTUD2 (BioGRID) [PMID 28515276]; EGFR (BioGRID) [PMID 28065597]; EIF3F (BioGRID) [PMID 31527668]; EIF4A3 (BioGRID) [PMID 23084401]; EMC4 (BioGRID) [PMID 27342126]; EPS15 (BioGRID) [PMID 19380743]; EVPL (HPRD) [PMID 8999895]; EWSR1 (BioGRID) [PMID 24999758]; EXPH5 (BioGRID) [PMID 33961781]; EZH2 (BioGRID) [PMID 36517590]; FAF1 (BioGRID) [PMID 28443643]; FAM83H (BioGRID) [PMID 33961781]; FANCD2 (BioGRID) [PMID 31180492]; FBP1 (BioGRID) [PMID 32041737]; FGD5 (BioGRID) [PMID 33762435]; FHIP2A (IntAct) [PMID 34882091]; FN1 (IntAct/BioGRID) [PMID 19738201]; GABARAP (IntAct) [PMID 20562859]; GABARAPL1 (IntAct) [PMID 20562859]; GABARAPL2 (IntAct) [PMID 20562859]; GRB2 (IntAct/BioGRID) [PMID 19380743, 31980649].
KRT2 interacts with HAUS3 (BioGRID) [PMID 33961781]; HDAC2 (BioGRID) [PMID 30737378]; HDAC6 (BioGRID) [PMID 35676659]; HDGF (BioGRID) [PMID 21907836]; HERC2 (BioGRID) [PMID 33961781]; HEXIM1 (BioGRID) [PMID 29845934]; HNRNPA1 (BioGRID) [PMID 25324306]; IFFO1 (BioGRID) [PMID 33961781]; IFT172 (BioGRID) [PMID 33961781]; IFT56 (BioGRID) [PMID 33961781]; INA (BioGRID) [PMID 33961781]; INPPL1 (BioGRID) [PMID 19380743]; INSIG2 (BioGRID) [PMID 32322062]; IQCB1 (BioGRID) [PMID 21565611]; IQGAP3 (BioGRID) [PMID 33961781]; KAT2A (BioGRID) [PMID 20946988]; KAT6A (BioGRID) [PMID 36180891]; KBTBD4 (BioGRID) [PMID 33417871]; KCTD9 (BioGRID) [PMID 36055981]; KDM5C (BioGRID) [PMID 33961781]; KIAA0232 (BioGRID) [PMID 33961781]; KRT1 (BioGRID) [PMID 22939629, 26344197]; KRT10 (BioGRID) [PMID 22939629, 26344197]; KRT13 (IntAct/BioGRID) [PMID 25416956, 25910212, 31515488]; KRT15 (IntAct/BioGRID) [PMID 25910212, 32296183].
KRT2 interacts with KRT16 (IntAct/BioGRID) [PMID 32296183]; KRT17 (BioGRID) [PMID 29859926]; KRT19 (IntAct/BioGRID) [PMID 25416956, 25910212, 31515488, 32296183]; KRT25 (IntAct/BioGRID) [PMID 32296183]; KRT27 (IntAct/BioGRID) [PMID 32296183]; KRT31 (IntAct/BioGRID) [PMID 25416956, 25910212, 32296183]; KRT33B (IntAct/BioGRID) [PMID 32296183]; KRT35 (IntAct/BioGRID) [PMID 32296183]; KRT36 (IntAct/BioGRID) [PMID 32296183]; KRT38 (IntAct/BioGRID) [PMID 25416956, 25910212, 29892012, 31515488]; KRT40 (IntAct/BioGRID) [PMID 25416956, 25910212, 32296183]; KRT5 (BioGRID) [PMID 26344197]; KRT77 (BioGRID) [PMID 26344197]; LARP7 (BioGRID) [PMID 26725010, 29845934]; LASP1 (BioGRID) [PMID 25982273]; LGR4 (BioGRID) [PMID 24639526]; LRRC31 (BioGRID) [PMID 33005030]; LRRC59 (BioGRID) [PMID 32788342]; LRRK2 (IntAct) [PMID 31046837]; MAGOH (BioGRID) [PMID 23084401]; MAN2C1 (BioGRID) [PMID 33961781]; MAP1LC3A (IntAct) [PMID 20562859]; MAP1LC3B (IntAct/BioGRID) [PMID 20562859, 31006538, 33545068]; MAP3K6 (BioGRID) [PMID 33961781]; MAPT (IntAct) [PMID 35063084].
KRT2 interacts with MCM2 (BioGRID) [PMID 25963833]; MCM5 (BioGRID) [PMID 25963833]; MDM2 (BioGRID) [PMID 24798327]; MEPCE (BioGRID) [PMID 29845934]; METTL14 (IntAct/BioGRID) [PMID 29507755]; METTL3 (IntAct/BioGRID) [PMID 29507755]; MINDY4 (BioGRID) [PMID 29795372]; MKS1 (BioGRID) [PMID 33961781]; MPHOSPH9 (BioGRID) [PMID 33961781]; MTM1 (IntAct/BioGRID) [PMID 25659891, 27880917]; MYC (BioGRID) [PMID 29467282, 35013218]; MYCN (BioGRID) [PMID 35013218]; MYO5C (BioGRID) [PMID 33961781]; MYO9A (BioGRID) [PMID 33961781]; NDN (BioGRID) [PMID 32529326]; NEDD8 (IntAct/BioGRID) [PMID 21145461]; NEURL4 (BioGRID) [PMID 33961781]; NMRAL1 (BioGRID) [PMID 31796584]; NPRL3 (BioGRID) [PMID 33961781]; NR2C2 (BioGRID) [PMID 30463901]; NR4A1 (BioGRID) [PMID 33087562]; NUF2 (BioGRID) [PMID 33961781]; OGT (BioGRID) [PMID 32994395]; PAN2 (BioGRID) [PMID 23398456]; PCM1 (BioGRID) [PMID 33961781].
KRT2 interacts with PHB1 (BioGRID) [PMID 27025967]; PHGDH (BioGRID) [PMID 36147463]; PHLDB3 (BioGRID) [PMID 33961781]; PIGR (BioGRID) [PMID 34638806]; PIH1D1 (BioGRID) [PMID 28515276]; PIK3R2 (BioGRID) [PMID 19380743]; POU5F1 (BioGRID) [PMID 21151833]; PPP1R15A (IntAct) [PMID 29109149]; PPP2R2B (IntAct) [PMID 19156129]; PRKN (BioGRID) [PMID 35256949]; PRPF8 (BioGRID) [PMID 28515276]; PRSS1 (BioGRID) [PMID 26344197]; PTMA (BioGRID) [PMID 30719818]; RABEP1 (BioGRID) [PMID 33961781]; RBM45 (BioGRID) [PMID 26979993]; RC3H1 (BioGRID) [PMID 26170170, 30209976]; RC3H2 (BioGRID) [PMID 30209976]; RET (BioGRID) [PMID 33961781]; RIN3 (IntAct/BioGRID) [PMID 32552912]; RIPK1 (BioGRID) [PMID 33961781]; RNF113A (BioGRID) [PMID 35819319]; RNF208 (BioGRID) [PMID 31862882]; RNF31 (BioGRID) [PMID 27545878]; RNF4 (BioGRID) [PMID 29180619]; RNF8 (BioGRID) [PMID 35831895].
KRT2 interacts with RPS6KB2 (BioGRID) [PMID 25324306]; RTEL1 (BioGRID) [PMID 33961781]; SDCBP (IntAct) [PMID 11102519]; SDCBP2 (IntAct) [PMID 11102519]; SFN (BioGRID) [PMID 17361185]; SHC1 (BioGRID) [PMID 19380743]; SIPA1L2 (BioGRID) [PMID 33961781]; SIRPA (BioGRID) [PMID 19299420]; SIRT2 (BioGRID) [PMID 35066290]; SLC16A11 (IntAct) [PMID 28666119]; SMAD3 (HPRD) [PMID 15527767]; SNX18 (BioGRID) [PMID 33961781]; TBK1 (BioGRID) [PMID 37506885]; TEDC1 (BioGRID) [PMID 33961781]; TNF (BioGRID) [PMID 27545878]; TRAF6 (BioGRID) [PMID 27507811]; TRIM31 (BioGRID) [PMID 34650049]; TRIM37 (BioGRID) [PMID 33194618, 33961781]; TRIM67 (BioGRID) [PMID 36215168]; TRIM7 (BioGRID) [PMID 32853985]; UBASH3B (BioGRID) [PMID 19380743]; UBE2O (BioGRID) [PMID 36273042]; UFL1 (BioGRID) [PMID 32807901]; USP54 (BioGRID) [PMID 33961781]; VCAM1 (IntAct/BioGRID) [PMID 19738201, 22623428].
KRT2 interacts with VCP (BioGRID) [PMID 35562734]; VIRMA (BioGRID) [PMID 29507755]; VPS18 (BioGRID) [PMID 33961781]; VPS50 (BioGRID) [PMID 33961781]; WDR5 (BioGRID) [PMID 33022573]; WTAP (IntAct/BioGRID) [PMID 29507755]; YEATS4 (IntAct/BioGRID) [PMID 26496610]; YME1L1 (IntAct) [PMID 31617661]; ZNF195 (BioGRID) [PMID 33961781]; ZNF318 (BioGRID) [PMID 33961781]; ZNF598 (BioGRID) [PMID 28685749]; ZNHIT2 (BioGRID) [PMID 33961781]; ZRANB1 (BioGRID) [PMID 35944360]; ZUP1 (BioGRID) [PMID 29563501].